Structure: subscapularis
Species: Mus musculus
Database: Alliance of Genome Resources curated wild-type expression
Identifier: EMAPA:18181
Parent terms: is a pectoral girdle and thoracic body wall muscle; is a shoulder muscle
Aspect: anatomical structure

Genes expressed here (5):
- Aco1 (aconitase 1): (TS23, RNA in situ) PMID:21267068
- Chrng (cholinergic receptor, nicotinic, gamma polypeptide): (TS23, RNA in situ) PMID:21267068
- Flnc (filamin C, gamma): (TS22, RNA in situ) PMID:10679933
- Pygm (muscle glycogen phosphorylase): (TS23, RNA in situ) PMID:21267068
- Tmem14c (transmembrane protein 14C): (TS23, RNA in situ) PMID:21267068
